Organism: Sus scrofa
Source: Gene Ontology annotations
Aspect: biological process
Evidence codes: IEA electronic annotation; ISS sequence or structural similarity

Genes annotated directly (4):
- CTU1 (cytosolic thiouridylase subunit 1): involved in, IEA
- CTU2 (cytosolic thiouridylase subunit 2): involved in, IEA
- MOCS3 (molybdenum cofactor synthesis 3): involved in, ISS; IEA
- URM1 (ubiquitin related modifier 1): involved in, IEA

Further genes annotated to more specific terms (3):
- MPST (mercaptopyruvate sulfurtransferase)
- LOC100516084
- TRMU

GO term: tRNA thio-modification
The addition a sulfur atom to a nucleotide in a tRNA molecule.
Identifier: GO:0034227
Synonyms: tRNA thiolation
Parent terms: is a tRNA modification
Child terms with annotated genes: tRNA wobble position uridine thiolation (6); mitochondrial tRNA thio-modification (1)
